# posterior dorsocentral bristle

Organism: Drosophila melanogaster
Source: Alliance of Genome Resources curated wild-type expression

Posterior-most of the two dorsocentral bristles.

Genes expressed here (1):
- ac (achaete): (third instar larval stage, in situ reporter) PMID:21478632

Identifier: FBbt:00004308
Synonyms: pDC
Parent terms: is a dorsocentral bristle
